GO term: serotonin metabolic process
Species: Homo sapiens
Database: Gene Ontology annotations
Description: The chemical reactions and pathways involving serotonin (5-hydroxytryptamine), a monoamine neurotransmitter occurring in the peripheral and central nervous systems, also having hormonal properties.
Identifier: GO:0042428
Synonyms: serotonin metabolism
Parent terms: is a phenol-containing compound metabolic process; is a indole-containing compound metabolic process
Child terms with annotated genes: serotonin biosynthetic process (3); serotonin catabolic process (2)
Aspect: biological process
Evidence codes: IBA biological aspect of ancestor; IDA direct assay; IEA electronic annotation; ISS sequence or structural similarity

Genes annotated directly (7):
- ATP7A (ATPase copper transporting alpha): involved in, ISS
- HTR1A (5-hydroxytryptamine receptor 1A): involved in, ISS; IEA
- MAOA (monoamine oxidase A): involved in, IBA
- MAOB (monoamine oxidase B): involved in, IBA
- RNF180 (ring finger protein 180): involved in, IBA
- SULT1A3 (sulfotransferase family 1A member 3): involved in, IDA PMID:29524394
- SULT1A4 (sulfotransferase family 1A member 4): involved in, IDA PMID:29524394

Further genes annotated to more specific terms (4):
TPH1, ALDH9A1, TPH2, DDC
